# MP:0008025 brain vacuoles

Organism: Mus musculus
Source: Enrichr library MGI Mammalian Phenotype 2017
Set type: genes associated with a phenotype

Genes (21):
Aspa Atp8a2 Clcn2 Dnajc11 Hepacam Hltf Ids Lynx1 Mgrn1 Mlc1 Ndufs4 Pde4b Pde6a Pepd Pikfyve Prkab1 Prkn Prnp Slc17a5 Sod2 Sox10
